Organism: Homo sapiens
Source: Enrichr library ARCHS4 TFs Coexp
Set type: genes whose expression correlates most with the named gene across public RNA-seq samples
Resource: http://amp.pharm.mssm.edu/archs4

Genes (299):
ABCC1, ABCC5, ABHD17AP6, ABL1, ACIN1, ACTN4, ADD1, ADIPOR2, AFF1, AGPAT3, AKT1, ANAPC2, ANKRD52, ANO6, APPBP2, ARHGAP35, ARHGAP6, ARHGEF11, ARHGEF12, ARHGEF17, ARHGEF2, ARRDC1, ASB9P1, ATG2B, ATN1,
ATP11A, ATP2A2, ATXN1L, ATXN2L, BAHCC1, BAZ2A, BCAS3, BCL9L, BCR, BLTP2, BMP6, BRD2, BRPF1, BTBD2, BTN3A2, CABIN1, CACNA1H, CAPNS1, CBX4, CCDC85C, CDC42BPB, CELSR2, CEP170B, CERS2, CHD3,
CIC, CICP14, CIZ1, CMTM4, CMTM5, CNOT3, CPT1A, CRAMP1, CREBBP, CSDE1, CTDSP2, CUEDC1, CUL9, DAB2IP, DGKZ, DLST, DNM2, DVL3, DYNC1H1, EEF1A2, EFCAB14, EIF2AK1, ENGASE, EP300, EP400,
ERGIC1, ESYT2, EXOC7, FBRS, FBRSL1, FOSL2, FOXK1, GAB2, GBF1, GIGYF1, GIT1, GNA12, GNAS, GNB1, GNB2, GREB1, GRINA, GSE1, GSK3B, GTF2I, GTF3C1, HCFC1, HDAC4, HECTD4, HERC2,
HIPK1, HIPK2, HNRNPUL1, HNRNPUL2, HNRNPUL2-BSCL2, HTT, HUWE1, IGF1R, INF2, INPPL1, INTS1, INTS3, IRS1, ITPK1, KDM1B, KDM2A, KDM3B, KDM5C, KDM6B, KHNYN, KIF13A, KMT2C, LAMA5, LARP1, LIMS1,
LMTK2, LTBP3, MACROH2A1, MADD, MAFK, MAML1, MAN2A2, MAPK8IP3, MAPKAPK2, MARK2, MAVS, MAX, MAZ, MBTPS1, MCM3AP, MECP2, MED12, MED13, MED13L, MEF2D, MEPCE, METRNL, MGAT4B, MICAL3, MINK1,
MIR1199, MLLT1, MLXIP, MPRIP, MROH1, MSI2, MTA1, MTCL2, MTMR3, MTPN, MXD4, MYO10, MYO15B, MYO18A, MYO9B, NACC2, NCKAP5L, NCOA3, NCOA6, NCOR2, NDST1, NEURL1B, NFE2L1, NFIC, NFIX,
NR2C2, NSD1, NUCB1, NUMA1, OGDH, OSBPL5, P2RX1, PACS1, PACS2, PACSIN2, PCNX3, PDXK, PFKL, PHF12, PHF2, PI4KA, PIEZO1, PIK3CG, PIK3R1, PIP5K1C, PKD1, PKD1P1, PLEKHM2, PLXNB2, PLXND1,
POM121, POM121C, PPDPF, PPP1R12C, PPP1R13B, PRDM4, PRKACA, PRPF8, PRR12, PRRC2A, PRRC2B, PTGS1, PTPN23, PURB, RAB11FIP3, RAB5B, RAI1, RCOR1, REPIN1, RERE, RIPOR1, RNF150, RP11-958N24.1, RPRD2, RPS6KB1,
RPTOR, RREB1, RTEL1, RUFY1, RUNX1, SCAF1, SCRIB, SEC16A, SELENON, SETD1B, SETD5, SH3GLB2, SIN3B, SKI, SLC4A2, SLC9A1, SMARCC2, SMARCD2, SPATA20, SPTAN1, SRCAP, SREBF2, SRRM2, SSH3, SULF2,
SUPT6H, SYNGAP1, TAOK2, TATDN2, TBC1D9B, TECPR2, TET3, TGOLN2, TLN1, TMEM164, TMEM94, TNRC18, TOM1L2, TPCN1, TRAPPC10, TRAPPC9, TRIM56, TRIO, TRRAP, TSC2, TSPAN9, UBAP2L, UBP1, UBR4, ULK1,
UPF1, USF2, USP32, VPS13D, WDTC1, WIZ, WNK1, ZBTB4, ZC3H7B, ZER1, ZFAND3, ZHX3, ZMIZ1, ZNF185, ZNF217, ZNF414, ZNF512B, ZNF592, ZNF609, ZNF664, ZNF710, ZNF768, ZNF865, ZZEF1

Gene set: CUX1 human tf ARCHS4 coexpression
